# Gm23925

Organism: Mus musculus
Source: miEAA, NPInter mature

microRNAs (2):
mmu-miR-6240 mmu-miR-1949
